Organism: Homo sapiens
Source: Enrichr library Rare Diseases GeneRIF Gene Lists
Set type: genes associated with a disease
Resource: https://www.ncbi.nlm.nih.gov/gene/about-generif

Genes (59):
- ABCB1 (ATP binding cassette subfamily B member 1)
- ACE2 (angiotensin converting enzyme 2)
- AKT1 (AKT serine/threonine kinase 1)
- ANXA1 (annexin A1)
- ANXA2 (annexin A2)
- ATF7IP (activating transcription factor 7 interacting protein)
- BCL2 (BCL2 apoptosis regulator)
- BTG1 (BTG anti-proliferation factor 1)
- CASP1 (caspase 1)
- CFL1 (cofilin 1)
- CXCL10 (C-X-C motif chemokine ligand 10)
- CYP3A5 (cytochrome P450 family 3 subfamily A member 5)
- CYSLTR1 (cysteinyl leukotriene receptor 1)
- DUSP1 (dual specificity phosphatase 1)
- ENO2 (enolase 2)
- FKBP5 (FKBP prolyl isomerase 5)
- FOXO3 (forkhead box O3)
- GLCCI1 (glucocorticoid induced 1)
- GSTP1 (glutathione S-transferase pi 1)
- GSTT1 (glutathione S-transferase theta 1)
- HDAC2 (histone deacetylase 2)
- HIF1A (hypoxia inducible factor 1 subunit alpha)
- HSD11B2 (hydroxysteroid 11-beta dehydrogenase 2)
- IKZF1 (IKAROS family zinc finger 1)
- IL17A (interleukin 17A)
- IRF1 (interferon regulatory factor 1)
- KMT2A (lysine methyltransferase 2A)
- LCK (LCK proto-oncogene, Src family tyrosine kinase)
- LEPR (leptin receptor)
- MCL1 (MCL1 apoptosis regulator, BCL2 family member)
- MIF (macrophage migration inhibitory factor)
- MIR124-1 (microRNA 124-1)
- MIR128-2 (microRNA 128-2)
- MIR142 (microRNA 142)
- MIR182 (microRNA 182)
- MIR221 (microRNA 221)
- MMP9 (matrix metallopeptidase 9)
- MYC (MYC proto-oncogene, bHLH transcription factor)
- NCOR1 (nuclear receptor corepressor 1)
- NLRP3 (NLR family pyrin domain containing 3)
- NR2C2 (nuclear receptor subfamily 2 group C member 2)
- NR3C1 (nuclear receptor subfamily 3 group C member 1)
- NUP214 (nucleoporin 214)
- PDGFRB (platelet derived growth factor receptor beta)
- PPARA (peroxisome proliferator activated receptor alpha)
- PPP5C (protein phosphatase 5 catalytic subunit)
- RELA (RELA proto-oncogene, NF-kB subunit)
- S100A8 (S100 calcium binding protein A8)
- S100A9 (S100 calcium binding protein A9)
- SET (SET nuclear proto-oncogene)
- SFN (stratifin)
- SMARCA4 (SWI/SNF related BAF chromatin remodeling complex subunit ATPase 4)
- SRSF9 (serine and arginine rich splicing factor 9)
- TBL1XR1 (TBL1X/Y related 1)
- TNF (tumor necrosis factor)
- TOP2A (DNA topoisomerase II alpha)
- TXNRD1 (thioredoxin reductase 1)
- USP17L2 (ubiquitin specific peptidase 17 like family member 2)
- YWHAH (tyrosine 3-monooxygenase/tryptophan 5-monooxygenase activation protein eta)

Set: Glucocorticoid resistance
